Gene set: Cilium Movement (GO:0003341)
Species: Homo sapiens
Database: Enrichr library GO Biological Process 2026
Set type: genes annotated to a Gene Ontology biological process
Resource: http://www.geneontology.org/

Genes (81):
- RSPH6A (radial spoke head 6 homolog A)
- DYNC2H1 (dynein cytoplasmic 2 heavy chain 1)
- ODAD2 (outer dynein arm docking complex subunit 2)
- RSPH3 (radial spoke head 3)
- CAMSAP3 (calmodulin regulated spectrin associated protein family member 3)
- SPAG6 (sperm associated antigen 6)
- ODAD3 (outer dynein arm docking complex subunit 3)
- DNAH2 (dynein axonemal heavy chain 2)
- DNAI3 (dynein axonemal intermediate chain 3)
- DYDC1 (DPY30 domain containing 1)
- DNAAF11 (dynein axonemal assembly factor 11)
- SPAG17 (sperm associated antigen 17)
- TEKT2 (tektin 2)
- CFAP53 (cilia and flagella associated protein 53)
- DRC7 (dynein regulatory complex subunit 7)
- DNAAF5 (dynein axonemal assembly factor 5)
- CLXN (calaxin)
- CYB5D1 (cytochrome b5 domain containing 1)
- RSPH4A (radial spoke head component 4A)
- DRC4 (dynein regulatory complex subunit 4)
- PIERCE2 (piercer of microtubule wall 2)
- TEKT4 (tektin 4)
- CFAP206 (cilia and flagella associated protein 206)
- RSPH14 (radial spoke head 14 homolog)
- DRC5 (dynein regulatory complex subunit 5)
- DNAI1 (dynein axonemal intermediate chain 1)
- DNAH17 (dynein axonemal heavy chain 17)
- CFAP251 (cilia and flagella associated protein 251)
- CABYR (calcium binding tyrosine phosphorylation regulated)
- DYNLL2 (dynein light chain LC8-type 2)
- ODAD4 (outer dynein arm docking complex subunit 4)
- DNAH8 (dynein axonemal heavy chain 8)
- DNAAF2 (dynein axonemal assembly factor 2)
- TEKT3 (tektin 3)
- DRC3 (dynein regulatory complex subunit 3)
- DRC11 (dynein regulatory complex subunit 11)
- RSPH9 (radial spoke head component 9)
- SPEF1 (sperm flagellar and cilia associated 1)
- CFAP73 (cilia and flagella associated protein 73)
- DNAAF19 (dynein axonemal assembly factor 19)
- ROPN1L (rhophilin associated tail protein 1 like)
- DNAH9 (dynein axonemal heavy chain 9)
- DNAH3 (dynein axonemal heavy chain 3)
- DNAI4 (dynein axonemal intermediate chain 4)
- CCDC63 (coiled-coil domain containing 63)
- TEKT1 (tektin 1)
- CFAP100 (cilia and flagella associated protein 100)
- NME5 (NME/NM23 family member 5)
- SPA17 (sperm autoantigenic protein 17)
- HYDIN (HYDIN axonemal central pair apparatus protein)
- DNAH6 (dynein axonemal heavy chain 6)
- SPEF2 (sperm flagellar and cilia associated 2)
- DNAAF6 (dynein axonemal assembly factor 6)
- CFAP70 (cilia and flagella associated protein 70)
- DNAAF1 (dynein axonemal assembly factor 1)
- DNAH10 (dynein axonemal heavy chain 10)
- RSPH1 (radial spoke head component 1)
- DRC8 (dynein regulatory complex subunit 8)
- ODAD1 (outer dynein arm docking complex subunit 1)
- DNAAF4 (dynein axonemal assembly factor 4)
- DNAI2 (dynein axonemal intermediate chain 2)
- CCDC39 (coiled-coil domain 39 molecular ruler complex subunit)
- DRC10 (dynein regulatory complex subunit 10)
- CCDC40 (coiled-coil domain 40 molecular ruler complex subunit)
- CFAP61 (cilia and flagella associated protein 61)
- TTC29 (tetratricopeptide repeat domain 29)
- TEKT5 (tektin 5)
- DRC9 (dynein regulatory complex subunit 9)
- CFAP54 (cilia and flagella associated protein 54)
- DNAH5 (dynein axonemal heavy chain 5)
- DNAH7 (dynein axonemal heavy chain 7)
- CFAP91 (cilia and flagella associated protein 91)
- CFAP65 (cilia and flagella associated protein 65)
- DNAH11 (dynein axonemal heavy chain 11)
- DNAJB13 (DnaJ heat shock protein family (Hsp40) member B13)
- DRC1 (dynein regulatory complex subunit 1)
- PIERCE1 (piercer of microtubule wall 1)
- ADCY10 (adenylate cyclase 10)
- DNAH14 (dynein axonemal heavy chain 14)
- FBXL13 (F-box and leucine rich repeat protein 13)
- DRC2 (dynein regulatory complex subunit 2)
